# AGCCCUG

Organism: Homo sapiens
Source: miEAA, miRBase Seed family mature

microRNAs (1):
hsa-miR-6779-3p
